Cell type: Dendritic cell, Tonsil
Species: Mus musculus
Database: CellMarker 2.0
Cell Ontology: CL:0000451
Papers: Maturing Human CD127+ CCR7+ PDL1+ Dendritic Cells Express AIRE in the Absence of Tissue Restricted Antigens. Frontiers in immunology 2019 (PMID 30692988)
Tissue: Tonsil
Condition: normal

Marker genes (1):
- Itgax (integrin alpha X): experiment (PMID 30692988)
